Organism: Caenorhabditis elegans
Source: WormEnrichr library Coexpression Predicted GO Molecular Function 2018
Set type: genes predicted for the term from their co-expression with genes already linked to it

Genes (121):
- aap-1 (SH2 domain-containing protein)
- ani-2 (Anillin-like protein 2)
- apc-1 (Anaphase-promoting complex subunit 1)
- apc-17 (Anaphase-promoting complex subunit 1)
- athp-2 (Bromodomain adjacent to zinc finger domain protein 1A)
- atl-1 (Serine/threonine-protein kinase ATR;non-specific serine/threonine protein kinase)
- bmk-1 (Kinesin-like protein)
- C17G10.1 (uS12 prolyl 3-hydroxylase)
- cas-2 (C-CAP/cofactor C-like domain-containing protein)
- cdk-11.1 (Cyclin-dependent kinase 11.1)
- cep-1 (Transcription factor cep-1)
- cku-70 (Ku domain-containing protein)
- clk-2 (Telomere length regulation protein clk-2)
- cpb-3 (Cytoplasmic polyadenylation element-binding protein 3)
- cua-1 (P-type Cu(+) transporter)
- cyk-3 (Ubiquitin carboxyl-terminal hydrolase cyk-3)
- dcr-1 (Death-promoting deoxyribonuclease)
- ddb-1 (DNA damage-binding protein 1)
- dkc-1 (Putative H/ACA ribonucleoprotein complex subunit 4)
- dna-2 (DNA replication ATP-dependent helicase/nuclease DNA2)
- dog-1 (Helicase ATP-binding domain-containing protein)
- drh-3 (Helicase ATP-binding domain-containing protein)
- drp-1 (Dynamin-1-like protein drp-1)
- dut-1 (dUTP diphosphatase)
- egl-45 (Eukaryotic translation initiation factor 3 subunit A)
- ego-1 (RNA-directed RNA polymerase)
- elpc-1 (Elongator complex protein 1)
- eri-1 (3'-5' exonuclease eri-1)
- exo-1 (Exonuclease 1)
- F52C6.3 (Ubiquitin-like domain-containing protein)
- F55A11.4 (EF-hand domain-containing protein)
- F56D2.2 (RBR-type E3 ubiquitin transferase)
- fan-1 (Fanconi-associated nuclease;Fanconi-associated nuclease 1 homolog)
- fbf-1 (Fem-3 mRNA-binding factor 1)
- fcd-2 (FANCD2)
- gla-3 (C3H1-type domain-containing protein)
- gld-3 (Defective in germ line development protein 3)
- glh-2 (ATP-dependent RNA helicase glh-2)
- glh-3 (ATP-dependent RNA helicase glh-3)
- glp-1 (glp-1/Notch intracellular domain)
- gly-14 (Alpha-1,3-mannosyl-glycoprotein 2-beta-N-acetylglucosaminyltransferase)
- got-2.1 (Aspartate aminotransferase)
- him-1 (Structural maintenance of chromosomes protein 1)
- him-18 (SAP domain-containing protein)
- him-6 (RecQ-like DNA helicase blm-1)
- hira-1 (Protein HIRA;Protein HIRA-like C-terminal domain-containing protein)
- icp-1 (Inner centromere protein ARK-binding domain-containing protein)
- imb-2 (Importin N-terminal domain-containing protein)
- imb-3 (Importin N-terminal domain-containing protein)
- inx-14 (Innexin-14)
- ipla-3 (Phospholipase A(2);phospholipase A2)
- K12D12.5 (RNase H domain-containing protein)
- klp-19 (Kinesin-like protein klp-19)
- let-716 (rRNA biogenesis protein RRP5)
- lex-1 (Tat-binding homolog 7)
- mcm-10 (Protein MCM10 homolog)
- mct-5 (Major facilitator superfamily (MFS) profile domain-containing protein)
- met-2 (Histone-lysine N-methyltransferase met-2)
- mog-7 (GCF C-terminal domain-containing protein)
- mre-11 (Double-strand break repair protein mre-11)
- msh-2 (DNA mismatch repair proteins mutS family domain-containing protein)
- msh-5 (MutS protein homolog 5)
- msh-6 (DNA mismatch repair protein)
- mtk-1 (Protein kinase domain-containing protein)
- mtr-4 (mRNA transport homolog 4)
- mut-7 (Exonuclease mut-7)
- natc-1 (Protein MAK10 homolog)
- nfi-1 (Nuclear factor I family protein)
- nmy-2 (Myosin-11)
- nol-9 (Polynucleotide 5'-hydroxyl-kinase nol-9)
- npp-10 (Nuclear pore complex protein Nup98)
- npp-14 (Nuclear pore complex protein 14)
- npp-9 (Nuclear Pore complex Protein)
- orc-1 (Origin recognition complex subunit 1)
- parg-1 (Poly(ADP-ribose) glycohydrolase 1;poly(ADP-ribose) glycohydrolase)
- parn-1 (3'-5' exoribonuclease parn-1)
- pash-1 (DRBM domain-containing protein)
- patr-1 (Protein PAT1 homolog 1)
- pgap-1 (GPI inositol-deacylase)
- plk-1 (Serine/threonine-protein kinase plk-1)
- pold-1 (DNA polymerase delta catalytic subunit)
- pole-1 (DNA polymerase epsilon catalytic subunit)
- polq-1 (DNA polymerase theta)
- prde-1 (piRNA biogenesis factor prde-1)
- prg-1 (Piwi-like protein 1)
- puf-8 (PUM-HD domain-containing protein)
- rad-50 (DNA repair protein rad-50;Zinc-hook domain-containing protein)
- rad-51 (DNA repair protein RAD51 homolog)
- rcor-1 (REST corepressor rcor-1)
- rcq-5 (ATP-dependent DNA helicase)
- rga-3 (Rho-GAP domain-containing protein)
- rpa-1 (putative replication factor A 73 kDa subunit)
- rpb-2 (DNA-directed RNA polymerase II subunit RPB2)
- rpc-1 (DNA-directed RNA polymerase subunit)
- rpn-2 (26S proteasome non-ATPase regulatory subunit 1)
- rrf-3 (RNA-directed RNA polymerase)
- rtel-1 (Regulator of telomere elongation helicase 1 homolog)
- ruvb-2 (RuvB-like 2)
- sart-3 (Spliceosome associated factor 3, U4/U6 recycling protein)
- scc-1 (Sister chromatid cohesion protein 1)
- sdha-2 (Succinate dehydrogenase)
- sep-1 (Separin homolog sep-1)
- sin-3 (Paired amphipathic helix protein sin-3)
- smgl-2 (ATP-dependent RNA helicase DHX34)
- spd-2 (Spindle-defective protein 2)
- such-1 (Suppressor of spindle checkpoint defect 1)
- T16G12.6 (Exportin-T)
- tbcd-1 (Tubulin-specific chaperone D)
- tim-1 (Protein timeless homolog)
- toe-1 (HEAT repeat-containing protein 1 homolog)
- ufd-3 (PUL domain-containing protein;Ubiquitin fusion degradation protein 3 homolog)
- usp-46 (Ubiquitin carboxyl-terminal hydrolase 46)
- usp28 (USP domain-containing protein;putative ubiquitin carboxyl-terminal hydrolase K02C4.3)
- vps-16 (Vacuolar protein sorting-associated protein 16 homolog)
- vps-51 (Vacuolar protein sorting-associated protein 51 homolog)
- wago-1 (Argonaute protein wago-1)
- wee-1.3 (Membrane-associated tyrosine- and threonine-specific cdc2-inhibitory kinase wee-1.3)
- wrn-1 (ATP-dependent helicase wrn-1)
- xpf-1 (DNA repair endonuclease XPF)
- ythc-2 (putative ATP-dependent RNA helicase spindle-E)
- zyg-9 (Zygote defective protein 9)

Gene set: histone methyltransferase activity (GO:0042054)
